Organism: Candida tropicalis MYA-3404
Source: Gene Ontology annotations
Aspect: molecular function
Evidence codes: IEA electronic annotation

Genes annotated directly (2):
- PRX1: enables, IEA
- CTRG_02226 (peroxiredoxin): enables, IEA

GO term: thioredoxin peroxidase activity
Catalysis of the reaction: [thioredoxin]-dithiol + H2O2 = [thioredoxin]-disulfide + H2O.
Identifier: GO:0008379
Synonyms: thiol peroxidase activity; TPx activity; TrxPx activity
Parent terms: is a thioredoxin-dependent peroxiredoxin activity
